# MP_PROMINENT_FOREHEAD

Organism: Mus musculus
Source: MSigDB 2026.2.Mm, Mammalian Phenotype Ontology

forward prominence of the entire forehead, due to protrusion of the frontal bone; not to be confused with frontal bossing

Members (9):
Baz1b, Col11a2, Col2a1, Cycs, Lrrc56, Nedd4, Pole4, Prickle1, Tpo

Exact source: MP:0030049
